Organism: Mus musculus
Source: Gene Ontology annotations
Aspect: cellular component
Evidence codes: IEA electronic annotation; ISO sequence orthology

Genes annotated directly (2):
- Denr (density-regulated protein): part of, IEA; ISO
- Mcts1 (malignant T cell amplified sequence 1): part of, IEA; ISO

Further genes annotated to more specific terms (1):
Rpl38

GO term: translation initiation complex
A ribonucleoprotein complex that contains a ribosome, mRNA, and initiator tRNA; the functional ribosome is at the AUG, with the methionyl/formyl-methionyl-tRNA positioned at the P site.
Identifier: GO:0070992
Parent terms: is a ribonucleoprotein complex; part of cytoplasm
Child terms with annotated genes: eukaryotic 80S initiation complex (1)
